Gene list: abnormality of female internal genitalia
Species: Homo sapiens
Database: Harmonizome dataset GWASdb SNP-Phenotype Associations
Description: An abnormality of the female internal genitalia. (Human Phenotype Ontology, HP_0000008)
Link: http://jjwanglab.org/gwasdb/gwasdb2/gwasdb2/go_trait/HP:0000008
Set type: phenotype
Association: gene-phenotype associations by manual GWAS curation
Measurement: genetic association by data aggregation from genome-wide association and other genetic association studies

Genes (408):
ZFAT, MCM8, COL18A1, TMEM150B, UIMC1, TIPARP, BRSK1, THADA, YAP1, HELQ, ERBB3, HMGA2, LHCGR, PRIM1, SYCP2L, HNF1B, DENND1A, CDK2, RHBDL2, PRRC2A, LIN28B, ZNF483, ASH2L, TLK1, BABAM1,
HAGLR, AOPEP, RXRG, SKOR2, POLG, BRIP1, FSHR, FNDC4, INTS2, TNRC6B, BET1L, BNC2, PRKN, CDKN2B-AS1, VCAN, FHIT, NSF, LRP1B, SLC14A2, CCDC85A, TDRD3, DSCAML1, PLEKHM1, SKAP1, CHMP4C,
EXO1, NLRP11, SNTG1, WNT4, NEDD4L, GREB1, CRTC1, MED13, GAB2, INSR, BEGAIN, TRIM66, DOCK1, MLLT10, RBM6, NCKAP5, METAP1D, KLHDC8B, FTO, CDH4, NUSAP1, KDM3B, SASH1, LOXHD1, PHF21A,
KIAA1217, KPNA3, AKT3, ANKLE1, EEFSEC, FGD6, GRIK1, BANP, OLFM2, FGD5, PNP, ECE2, ADGRA2, DCT, CYP19A1, VEZT, SPOCK1, SLC44A4, CLINT1, CDH13, TLE4, ADAMTS19, PTPRD, SLX4, ACKR1,
RORA, GRIN2B, IL33, TACR3, PDE1C, NPR3, PDE11A, SGCD, ROBO1, ATRNL1, NRG1, CEP112, OR9Q1, TRAF3IP2-AS1, B3GALNT1, FLJ32955, KIRREL3, IQCH, LOC643623, CFTR, PIEZO2, ZNF607, CALD1, SHISA9, ADGRL2,
UNC13C, DYNC1H1, HTR4, AGAP1, FHOD3, MKKS, SGIP1, ZFHX4, ANTXR1, RNF44, USP10, APBA2, KAT2B, NKX2-1, KSR2, ADAM12, CACNA2D3, LINC00189, SYNE1, DCC, LINGO2, ABCC1, ESR1, FLJ40288, BANK1,
FARP1, CACNA1C, MYO16, DAPP1, DLGAP2, OGFRL1, FRMD8, CPED1, TTC23, PRDM5, PCSK6, CCDC33, IQSEC3, FN1, ITPR2, MAN1B1, PRIM2, SHROOM3, LOC146513, ZMYND15, DNMBP, TM7SF3, TTYH1, KBTBD12, LOC100507195,
SHISAL2A, BTNL2, DYNC2H1, ALKBH6, BCAP29, PGR, CLIP3, SRGAP1, DNM3, SCARB1, ANGPT1, DAZAP1, PTPRO, PAQR5, GPA33, SPOCK3, ADARB2, AIFM2, SP100, MCC, SNTA1, GPC6, LRRC41, GTSF1, RNF168,
RNLS, CNBD1, FAM13A, DPH6, MRPL23, FOXP1, PRLR, ARHGEF10, PPA2, ALG8, PLXDC2, ILRUN, RPE65, KCNN3, FXYD3, CDH12, IRAG1, FGG, DCP2, DLG2, SELENOW, PGLYRP3, SCARA5, GNAI1, NUDT3,
PITPNM3, FGFR2, DOCK5, CDH23, TFAP2D, LRP1, DGKI, TMEM222, NRG3, CEP128, PADI2, COL4A2, DAB1, ZBTB20, PKHD1, GABRB1, MDGA2, AADACL3, GADL1, MTMR3, ARID1A, INSC, NEK11, MARCHF1, NDFIP2,
MTHFR, MCTP1, SLIT3, MROH2A, RAI1, LOC100287010, MTUS1, ADGRB3, PUM2, ONECUT2, MAGI1, PERP, PXMP4, IL17RC, NDFIP1, XRN1, ONECUT3, BBS12, GSTO1, NRP1, ROBO2, NFASC, RIIAD1, IFNLR1, ZNF831,
CSMD1, WNT3A, SRGAP3, FNDC3B, SMAD3, IFT81, EPHA4, PAK5, TMPRSS4, NDUFA11, VCL, RMDN2, ZRANB2-DT, SH2D7, CETN4P, APBA1, NPAP1, GNAO1, KCNH1, CADM2, ATP2A2, SACS, WRN, HEG1, NUP98,
SLC9A9, ARHGAP22, PCSK2, MAPK14, WDR26, ST3GAL4, NIN, AQP9, ARHGEF17, BAHCC1, HUNK, NTRK2, SPPL2A, SNX27, PRIMPOL, PRKG1, SPAG17, VWDE, PVT1, PTCRA, CDC42SE1, CDYL2, PDGFD, CSMD2, CACHD1,
PALLD, CTIF, GRID2, PARD3B, DAG1, ATP8A2, MR1, KCTD16, IGF2R, FRYL, NELL2, ADAMTS12, NKAIN2, SLC44A3, PAX8, FOXN3, CACNG3, CDHR3, IFNAR2, FBLIM1, PRPF31, BTBD9, RUBCNL, ATP8B4, SERPINB9,
TUBA8, DOCK2, NLGN1, MAP3K6, ZDHHC14, RAD9B, FAM216A, GLI3, SEMA6D, CYYR1, FYN, DROSHA, OR51B5, TPRG1, ESPNL, CTNND2, TTC12, HEATR1, RIC1, INTS9, SLC35F3, CAMK2A, LINC01630, GAS2, WWOX,
SERPINI1, CYP2B6, PANX1, MYOM2, BDNF-AS, CACNG2, ARK2C, DNHD1, PTPRT, KCNMB4, ZNF423, PEX1, ALDH1B1, MGC27382, TLR10, EGF, MST1, ASCC2, THSD4, PKD1L1, TNFRSF10B, FRMD4A, GPR158, DISC1, UAP1,
MYO5C, C5orf22, KCNG2, SCFD2, TBX15, TMEM164, GLRA3, MAPK4
